Organism: Homo sapiens
Source: Human Reference Atlas ASCT+B tables
Organ: large intestine
References: PMID:31390635 PMCID:PMC6888884; https://doi.org/10.1159/000501521; PMID:23128569; https://doi.org/10.3892/or.2012.2119

Gene markers (4):
chromogranin A, INSL5, INSM1, synaptophysin

Protein markers (4):
chromogranin A, INSL5, INSM1, synaptophysin

Cell type: neuroendocrine, large intestine
Located in: epithelium
